# ZNF287 (zinc finger protein 287)

Organism: Homo sapiens
Source: ChEA3 tissue library, urinary
Content: genes co-expressed with the factor in samples of this tissue

Co-expressed genes (300):
RP11-15K19.2, KBTBD7, TMEM244, WI2-89927D4.1, VPS33B, PSMD10, SMG8, RPL12P16, MBLAC2, COX7BP2, CUX2P1, ZFP1, MACIR, MEIS3P1, RNF139, RP11-603J24.7, KCNA5, PPP2R3C, RP3-364H10.1, ZNF582, RIOK2, ADO, VTA1, TRUB1, TAF5,
GTF3C4, NXT2, THAP10, TIGD6, YME1L1, DCLRE1A, RP11-81A1.8, KIFBP, C6orf120, PAIP1, GEMIN5, RBM27, MSANTD4, JADE3, ARMC1, GPBAR1, ASB7, CLP1, ZBTB6, ZBED8L, TYW2, ALKBH1, ZNF30, HSDL1, AGGF1,
SRGAP2D, BRMS1L, RP11-745O10.4, DCPS, SLBP, MEMO1P1, JPH3, TMEM170B, MORF4L1, ZNF214, INTS14, EXD2, PPIL1, RP5-1028K7.3, MED7, RTN4IP1, ZFR, ATG4C, SMIM13, CSTF2T, TWNK, RP11-268P4.2, SAMTOR, CTC-461H2.3, RPAP3,
SRP9, TIMM23, UBR7, EXOC5, CUL2, DAXX, CDC23, DDX50, TLX3, ASNSD1, CNOT7, PRMT6, NPIPA2, UBLCP1, BEND4, KAT14, ADPRM, ZBTB9, XRCC6, KPNA3, CCNJ, PJA1, EID2, CCDC117, IFT52,
PGBD1, MTNAP1, MORF4L2, CENPQ, MINPP1, DCPH1, GTF2IRD1P1, API5, AGPAT5, LIN28B, B4GALT6, RIMS4, STRAP, CDC40, TCTN3, ATAD1, HNRNPH2, NME5, WDCP, NUDT21, TCEAL8, ZSWIM3, TMEM74, PSMD1, COPS3,
PSMA4, COIL, CAAP1, BTF3L4P2, ZBED4, PPP2CA, NDC1, NEDD1, GPRASP2, ARHGAP19, C10orf88, ACAT2, RABEP1, ATG5, FAM199X, KRTAP19-1, THNSL1, SMAD5, ZNF416, RTL6, HNRNPK, POLR3GP1, HASPIN, COPB1, BYSL,
FAF2, SYT3, ZWILCH, ARL5B, DRG1, PPP6C, PRPS1, PSMA1, ZW10, GLO1, ISCA2, HEY2, CTD-3138B18.4, ASF1A, FUNDC1, PREP, SMARCA5, ABRAXAS2, DCUN1D5, TFAM, TUBBP5, XRCC5, ZNF77, CCT8, RAN,
DCLRE1B, RBM18, KBTBD4, ZNF473, MANEA, CRNKL1, BBS10, ABT1, FBXO28, HNRNPC, CIAPIN1, PRRC1, FEM1B, PUDP, LRR1, DLAT, DMRTA2, USP1, MCMBP, MAD2L1BP, SLFN11, CDCA5, DHX40, ELOVL4, WBP11,
SNX2, SLC35B4, UBTD2, CDCA2, XRCC4, MIEF1, CIAO1, MPP2, XRN2, MASTL, WNT10B, TRIM37, CMAS, GEMIN4, PCDHA14, YAE1, MRM2, MRPL45, KATNA1, EIF1AX, CNIH1, RANBP6, PDCD2L, RBM12, USP5,
ARL6IP6, KIF4A, UBE2D1, HMX1, VPS25, HMX3, YWHAE, PPP1CC, MRPL13, GPR19, AC098826.5, KPNA2, DDX1, XTBD1, ZNF689, RPL7AP30, CCKBR, TAF5L, DHFRP1, RAD21, GATA6, HMG20A, CCDC121, KARS1, DSCC1,
TSN, ADNP2, SUPT16H, MSH2, POLR2M, HACD3, ATP1A3, SLC25A17, GNL3LP1, LRRC42, KIAA1586, CCDC184, PCMT1, RAB6B, ALDH18A1, YTHDF2, RFXAP, RTRAF, TXNDC12, SNRPC, MRPL50, FKBP3, PGAM1, SMARCE1, RP11-395C3.1,
PEX3, SMIM30, MSH6, PSMD3, SMNDC1, IGF2BP1, THAP12, NALF2, ATP5MF-PTCD1, EDC3, MTMR2, ZKSCAN2, ATF1, SNW1, YY1, ALKBH8, SLC36A4, FAM168B, C18orf54, MOSPD1, BMI1, COX10, AKIRIN2, MRPL58, DESI2
